microRNA set: protein-L-histidine N-pros-methyltransferase activity (GO:0106370)
Species: Mus musculus
Database: miEAA, GO Annotations indirect mature

microRNAs (3):
- mmu-miR-343
- mmu-miR-5101
- mmu-miR-669b-5p
